Compound: PD227368
Species: Homo sapiens
Database: Probes & Drugs

Targets (5):
- CYP1A2 (cytochrome P450 family 1 subfamily A member 2): biochemical pActivity 5.15
- CYP2C19 (cytochrome P450 family 2 subfamily C member 19): biochemical pActivity 5.4
- CYP2C9 (cytochrome P450 family 2 subfamily C member 9): biochemical pActivity 5.75
- CYP3A4 (cytochrome P450 family 3 subfamily A member 4): biochemical pActivity 5.3
- FFP: biochemical pActivity 4.4
